Relations of Homo sapiens BAD in MSigDB transcription factor motif sets, through Pathway Commons

BAD has its expression controlled by ATP12A; ELK1; MAF; MEIS1; NRF1; PAX4; PTF1A; RFX1; SP1; YY1.